Kinase: CAMK2A (calcium/calmodulin dependent protein kinase II alpha)
Species: Homo sapiens
Database: KEA3, PIPs library
Content: binding partners predicted by PIPs

Interacting proteins (15):
- ACVR1B (activin A receptor type 1B)
- CALM2 (calmodulin 2)
- CREBBP (CREB binding lysine acetyltransferase)
- EIF3C (eukaryotic translation initiation factor 3 subunit C)
- FOS (Fos proto-oncogene, AP-1 transcription factor subunit)
- FOSL2 (FOS like 2, AP-1 transcription factor subunit)
- GRIA1 (glutamate ionotropic receptor AMPA type subunit 1)
- MAPK1 (mitogen-activated protein kinase 1)
- MAPK3 (mitogen-activated protein kinase 3)
- MCM2 (minichromosome maintenance complex component 2)
- MCM3 (minichromosome maintenance complex component 3)
- MCM4 (minichromosome maintenance complex component 4)
- PRKCI (protein kinase C iota)
- SMAD3 (SMAD family member 3)
- TGFBR1 (transforming growth factor beta receptor 1)
